Organism: Xenopus tropicalis
Source: Alliance of Genome Resources disease annotations
Evidence codes: IEA electronic annotation

Associated genes (1):
- eprs1 (glutamyl-prolyl-tRNA synthetase 1): implicated via orthology, IEA based on EPRS1 (Hsa)

Disease: hypomyelinating leukodystrophy 15
A hypomyelinating leukodystrophy characterized by onset of motor and cognitive impairment of variable severity in the first or second decade of life that has material basis in homozygous or compound heterozygous mutation in the EPRS1 gene on chromosome 1q41.
Identifier: DOID:0070398
Synonyms: EPRS1-RELATED CONDITION; HLD15
Parent terms: is a autosomal recessive disease; is a hypomyelinating leukodystrophy
